melanin metabolic process
Rattus norvegicus, Gene Ontology annotations

The chemical reactions and pathways involving melanins, pigments largely of animal origin. High molecular weight polymers of indole quinone, they are irregular polymeric structures and are divided into three groups: allomelanins in the plant kingdom and eumelanins and phaeomelanins in the animal kingdom.

Identifier: GO:0006582
Synonyms: melanin metabolism
Parent terms: is a phenol-containing compound metabolic process; is a secondary metabolic process; is a pigment metabolic process
Child terms with annotated genes: melanin biosynthetic process (11)
Aspect: biological process
Evidence codes: ISO sequence orthology

Genes annotated directly: acts upstream of or within, ISO (4):
Myo5a Vhl Tyrp1 Bcl2

Further genes annotated to more specific terms (9):
- Asip (agouti signaling protein)
- Cited1 (Cbp/p300 interacting transactivator with ED-rich tail 1)
- Dct (dopachrome tautomerase)
- Mc1r (melanocortin 1 receptor)
- Oca2 (OCA2 melanosomal transmembrane protein)
- Pmel (premelanosome protein)
- Slc45a2 (solute carrier family 45, member 2)
- Trpc1 (transient receptor potential cation channel, subfamily C, member 1)
- Tyr (tyrosinase)
